GOBP_PROTEIN_DESTABILIZATION
Mus musculus, MSigDB 2026.2.Mm, GO biological process

protein destabilization

Exact source: GO:0031648

Members (65):
Chfr Sirt6 Hdac6 Siah1a Sox17 Btrc Nr1d1 Crebbp Vps35 Igtp Mylip Gga3 Utp25 Derl1 Rragc Id1 Mul1 Prkn Dazap2 Fbxl3 Commd1 Capn3 D2hgdh Fnip1 Serf2
Prkaa1 Senp2 Fbxo4 Rnf139 Mtor Irgm1 Prnp Pex2 Ctsh Serf1 Sirt1 Fbxw7 Trim21 Isoc2a Ccdc88c Bmp2 Rad23a Plk1 Fbxw11 Pin1 Prkdc Xbp1 Src Kdm8 Flcn
Snca Siah1b Ep300 Mdm2 Cdc73 Gsn Iapp Clec16a Cul3 Htt Mtmr1 Isoc2b Irgm2 Rnf5 Cdkn2a
